# Lipid Metabolism, Inborn Errors

Organism: Homo sapiens
Source: Comparative Toxicogenomics Database

Marker or mechanism genes (6):
- ABCG5 (ATP binding cassette subfamily G member 5): PMID 11138003
- CYP7B1 (cytochrome P450 family 7 subfamily B member 1): PMID 18252231
- DECR1 (2,4-dienoyl-CoA reductase 1): PMID 2332510
- LIPC (lipase C, hepatic type): PMID 15292318, 1671786, 1883393
- PRKAG3 (protein kinase AMP-activated non-catalytic subunit gamma 3): PMID 17878938
- SERAC1 (serine active site containing 1): PMID 22683713

Identifier: MESH:D008052
